ZNF319 (zinc finger protein 319)
Homo sapiens, ChEA3 tissue library, other lower GI

Content: genes co-expressed with the factor in samples of this tissue

Co-expressed genes (300):
MAPK7, FGD1, SIGMAR1, HGH1, FSCN1, SCARF2, RHBDF1, STX5, NT5DC2, CD248, PRCC, NXN, FBLL1, LY6E, CD276, BOK, FZD2, SV2A, GAA, DAXX, USP11, RPL10AP1, EFEMP2, PEX10, ZNF362,
NUMBL, SIX5, SNAP47, PLOD3, PNMA6A, SOX12, LRRC8A, NCKAP5L, GYPC, DBN1, GNL1, ISLR, PLD3, MANBAL, KIF26A, TAF6, MFAP2, RP11-864I4.1, PTDSS2, XXYLT1, AKT1S1, TSEN34, TRIP6, PLPPR2, PIANP,
LMF2, SCYL1, BCKDK, RTN2, BMP1, NPC2, RAB34, TWIST2, DPYSL4, THY1, EIF4EBP1, PLOD1, UBTD1, LHPP, AHDC1, MXD4, PRKCSH, CDC42EP1, SORBS3, MARVELD1, R3HCC1, KLHL22, ANKRD34A, GPSM1, PACS1,
ERF, DOLK, PDLIM4, GPC1, MAGED1, APEX1, CAPZB, PTMS, B3GNT9, SMARCB1, KRT17, P3H3, CYB5R3, SERPINH1, CD99, SNPH, LAGE3, SYNGR1, SSBP4, CLIP3, RNF187, EPHB6, TGFB1I1, CDK4, MEPCE,
IMPDH1, ZMYND19, EHD2, RPL15P18, PHGDH, MXRA8, DLGAP4, HIC1, RAMP1, VPS18, VAC14, ZNF358, ERAL1, KRABD3, ZYX, MBOAT7, SYDE1, CHPF2, PKN1, MED16, RTL8C, YIF1A, CIZ1, LRP3, RAC3,
LRPAP1, TRIM46, ADRA2C, PIGT, EBF4, PCOLCE, FDXR, CHST14, C19orf48P, SLC2A4RG, OLFML3, DGCR2, GLMP, GIT1, PCDHGC3, POLD2, SAC3D1, ZNF580, PYCR1, NKIRAS2, ISOC2, ADAMTS7, MZT2B, SHMT2, EIF3F,
CPZ, IPO13, GAMT, PRRX2, AP2A1, SF3A2, OSBPL5, CTSF, TMEM119, MRPS34, PPDPF, VASN, PGAP3, NSMF, CD99L2, LYNX1, NENF, LSM10, DGCR6L, CLIP2, SHISA4, ABHD12, KCTD17, SPON2, TNFSF12,
STMN3, MAP3K6, FKBP1A, HSD17B14, HCFC1R1, EVA1B, GRINA, TCEA2, CDIPT, PTPA, RNF31, SH3GL1, WIZ, VPS16, ATG9A, P4HA2, TP53, NAGLU, CLEC11A, CYGB, BTBD2, MAN1B1, ERI3, RNF167, DRAP1,
ARHGAP1, SLC44A2, GGT7, SLC39A3, SCARA3, HPS1, SMPD4, VEGFB, CASKIN2, CUTA, G6PD, MRPL11, CKAP4, PEX14, YIPF3, ZNF581, AC007325.4, TMEM158, ELFN1, PKIG, NLRX1, TCF7L1, CCDC85B, CAVIN3, RIC8A,
CNN2, EEFSEC, MCRIP1, TMEM201, FKBP10, NEFM, SGSH, TMEM8B, TRIM62, MID1IP1, SPATC1L, SSBP3, SLC39A13, PNMA8B, RAB5C, TMEM109, BIN1, PRAF2, ZNF668, MAD2L2, TMEM147, KDELR1, TIGD5, NCKIPSD, NRBP1,
NRM, B4GALT2, SDHAF1, TPRA1, NECTIN2, MAGED4B, SNAP29, IFI27L2, OAF, RARRES2, MAP1S, FOXL2, SRM, NUTF2, GPAA1, CRABP2, TMEM256-PLSCR3, GPX7, AEBP1, CTDNEP1, EEF1A1P28, AARS1, MEA1, IFITM1, ARFRP1,
RRP9, ARMCX6, NUDT1, MIIP, CD320, PEMT, COLGALT1, PPP5C, CORO6, HAAO, BGN, ZNF703, SEZ6L2, SNTA1, UBE2I, WBP1, EMD, APOBEC3C, GPR153, B3GALT6, ARF5, MLF2, RBCK1, BMERB1, SSC5D
